Gene set: AIYR(WBbt:0003961)
Species: Caenorhabditis elegans
Database: WormEnrichr library Anatomic Associations WormBase 2018
Set type: genes associated with an anatomical structure

Genes (85):
Y40C5A.4, npr-14, lat-1, F16C3.1, inx-18, atg-9, cnb-1, atg-2, aho-3, bus-18, tpst-1, lgc-27, F54E4.4, cho-1, hlh-16, unc-47, tax-6, npr-11, snb-1, mig-10, mgl-1, lgc-38, siah-1, drn-1, gar-2,
ncs-1, fax-1, ldb-1, daf-16, pll-1, abi-1, wrk-1, nssp-64, dkf-2, dop-5, chts-1, nhx-1, ceh-10, des-2, tex-2, inx-1, unc-9, acr-14, nlp-15, kal-1, flp-18, frpr-18, pkc-1, lin-14, lgc-46,
ZK757.1, ckr-2, grk-2, sra-11, flp-1, mod-1, nlg-1, B0207.7, R10H10.4, T19C4.5, txt-19, coel-1, vab-2, inx-7, dmsr-1, lgc-35, gcy-1, ser-2, kin-29, jnk-1, ttx-3, C16B8.4, top-1, octr-1, glc-3,
skn-1, cam-1, ncx-1, unc-17, ceh-23, trx-2, lin-11, hen-1, npr-35, inx-19
